Organism: Homo sapiens
Source: Enrichr library Rummagene kinases
Set type: gene sets mined from supplementary tables of open-access papers
Resource: https://rummagene.com/

Genes (18):
FADS3, PRB2, ALDH1A3, KRT23, PRH2, ASPRV1, PRB4, TIMP2, MYL9, CYP4B1, PRH1, GCNT3, PRB1, CST6, PRB3, CCDC9B, KRT13, KLK6

Set: PMC6135349-pone.0198862.s005.xlsx-Gene List For Venn diagram-Skin Biopsy SBK SBK1
Study: PMC6135349
